Organism: Caenorhabditis elegans
Source: Gene Ontology annotations
Aspect: biological process
Evidence codes: IEA electronic annotation

Genes annotated directly (1):
- eif-3.D (Eukaryotic translation initiation factor 3 subunit D): involved in, IEA

GO term: cap-dependent translational initiation
The process where the cap structure, composed of a 7- methylguanosine (m7G) group and associated cap-binding proteins, located at the 5' end of an mRNA molecule, which serves as a molecular tag that marks the spot where the 40S ribosomal subunit, is recruited and will then scan in a 5' to 3' direction until an AUG codon is encountered in an appropriate sequence context to initiate mRNA translation.
Identifier: GO:0002191
Parent terms: is a cytoplasmic translational initiation
